Gene set: SU-DHL-4
Species: Homo sapiens
Database: Harmonizome dataset COSMIC Cell Line Gene Mutation Profiles
Description: cell line derived from haematopoietic_and_lymphoid_tissue (Cancer Cell Line Encyclopedia)
Set type: cell line
Association: gene-cell line associations by mutation of gene in cell line
Measurement: gene mutation by data aggregation

Genes (354):
AADACL3, ABHD1, ABI2, ACACA, ACTA2, ACY3, ADAMTSL2, ADGB, ADGRA2, ADGRL1, ADH7, AGBL5, AK9, AKAP6, AKR1C3, ALS2, AMY2B, AMZ1, ANKRD20A2P, ANKRD36, ANKRD36C, ANKS4B, ANO4, AP1B1, APBA2,
APOBEC3B, APOBEC3G, ARFGEF3, ARHGAP25, ARHGAP32, ARID2, ARL5A, ARMC2, ARRDC2, ART1, ASPH, ATP10B, ATP13A5, ATP6V1A, AUTS2, B3GALT5, BAHD1, BAZ1A, BCL2, BLTP2, BORCS8-MEF2B, BRINP3, BSND, C8B, CACHD1,
CACNA1B, CACNG6, CADPS2, CAPG, CCDC116, CCT6B, CD163, CDC42BPB, CDH15, CDK10, CEP55, CIITA, CKS1B, CLU, CMYA5, CNGA3, COL5A1, COL6A6, CPNE9, CRB1, CTSB, CTTNBP2, CUX2, CYP2S1, CYP4A11,
CYP4F12, DAB2, DAO, DCAF4L2, DCC, DCHS2, DCLRE1C, DCTD, DDX3X, DECR2, DENND6A, DEPDC7, DMTN, DNAH11, DNAH14, DNAH3, DNAH6, DNAI1, DOCK2, DOCK8, DSC3, DSEL, DYNC2LI1, DZANK1, E2F7,
EIF3H, ELF1, ELF4, ELL, EP400, ERICH6, ERO1A, ESPL1, EXOSC5, EZH1, EZH2, FASN, FASTKD1, FBN2, FER1L6, FHOD3, FLG, FLG2, FN3K, FOXD4L1, FOXP1, FRMPD1, FTCD, FZD9, GALNT3,
GALNT6, GGT5, GJB5, GMNC, GNAI2, GNAT3, GNB1, GNB1L, GPAA1, GPR65, GRB10, GRIA4, HCFC2, HHIPL2, HINT1, HLA-C, HMCN1, HOXD11, HPDL, HSPG2, HVCN1, HYDIN, IFT140, IFT38, IGFALS,
INF2, IPO5, IQGAP1, ITGB2, IYD, KATNIP, KDM2B, KRT10, KRT8, KRT85, KRTAP1-3, KTN1-AS1, LAMA2, LAMA3, LARP1, LGALS9, LILRB1, LILRB2, LMBRD1, LMX1A, LPA, LPCAT2, LPO, LRIG2, LRPPRC,
LRRTM4, LTB, LTBP4, LUM, LUZP2, MACF1, MAGEC1, MAP2, MAST2, MEF2B, MGAT4A, MGST1, MICAL1, MMRN1, MON2, MPHOSPH9, MTMR1, MTSS2, MTUS1, MUC17, MUC4, MUC5AC, MUC5B, MYO5B, NAALAD2,
NBEA, NBPF3, NCKAP5L, NCSTN, NFAT5, NHSL3, NOM1, NRXN2, NUP50, OASL, OBSCN, OGDHL, OR14A16, OR6K2, OR7G1, OR8I2, PADI2, PAPPA, PARP12, PBRM1, PC, PCDH15, PCDH17, PCDHA9, PCDHGA6,
PCSK6, PDPR, PER2, PHC1P1, PI4KA, PIK3CB, PKD1, PKHD1, PLAU, PLK2, PLXNA3, PODN, POLL, PPM1H, PPP4C, PPP4R3B, PPP6R1, PRKCSH, PRODH, PROM1, PRSS35, PSAP, PSG2, PSMA6, PTPRC,
PXDNL, PYROXD2, RABEP2, RAP1GAP, RASGEF1A, RASGRF1, RBBP5, RCOR1, RHPN2, RIMS2, RNF123, RNF157, RNF17, RNF7, ROBO2, RTL1, SAA2, SALL3, SAT1, SC5D, SCAP, SEC14L1, SEPTIN7, SERPINI2, SETD1A,
SEZ6, SGO2, SH3PXD2B, SHANK3, SHISA7, SI, SIGLEC5, SNTA1, SNX14, SNX3, SORL1, SPATA31D1, SPATA31D4, SPEG, SPEM1, SPTBN5, SREBF2, SREK1IP1, SRGAP1, SRRM1, SRSF2, STK11, STRC, STX2, SVIL,
SYNPO2, SYVN1, TANC2, TAS2R31, TBX4, TG, TIMMDC1, TINAG, TLK2, TMEM132D, TNFRSF14, TNFSF18, TNP2, TOB1, TP53, TRIM46, TRPV6, TRRAP, TTN, TUBGCP5, TUFT1, TYW1, UBC, UBE2L6, UBE3D,
UBN2, UNC5C, USP24, USP48, VCPIP1, VEZT, VPS33A, WASL, WDR59, WDR7, WFIKKN1, WWC2, WWOX, XKR9, XPO1, XYLT1, YEATS2, YWHAQ, ZC3HAV1L, ZIC4, ZKSCAN3, ZNF292, ZNF329, ZNF443, ZNF532,
ZNF682, ZNF805, ZNF836, ZSCAN12
